increased L-aminoadipate-semialdehyde dehydrogenase activity
Schizosaccharomyces pombe, PomBase single-locus phenotype annotations

A molecular function phenotype in which the observed rate of L-aminoadipate-semialdehyde dehydrogenase activity is increased.

Identifier: FYPO:0001675
Synonyms: increased alpha-aminoadipate reductase activity
Parent terms: is a increased catalytic activity; is a abnormal L-aminoadipate-semialdehyde dehydrogenase activity

Genes whose perturbation gives this phenotype (1):
- lys1 (aminoadipate-semialdehyde dehydrogenase): lys1+ (wild_type, Overexpression, Enzyme assay data) PMID:8590464
